# immunodeficiency 30

Organism: Xenopus tropicalis
Source: Alliance of Genome Resources disease annotations
Evidence codes: IEA electronic annotation

A T cell and NK cell immunodeficiency characterized by absence of responses to IL12 and IL23 in T calls and NK cells that has material basis in homozygous or compound heterozygous mutation in the IL12RB1 gene on chromosome 19p13.11.

Associated genes (1):
- il12rb1 (interleukin 12 receptor subunit beta 1): implicated via orthology, IEA based on IL12RB1 (Hsa)

Identifier: DOID:0111990
Synonyms: IL12RB1 Deficiency; IMD30; Mendelian susceptibility to interleukin 12 receptor beta 1 deficiency; Mendelian susceptibility to mycobacterial diseases due to complete IL12RB1 deficiency; MSMD due to complete IL12RB1 deficiency; MSMD due to complete interleukin 12 receptor beta 1 deficiency
Parent terms: is a autosomal recessive disease; is a T cell and NK cell immunodeficiency
